GO term: stearoyl-CoA 9-desaturase activity
Species: Drosophila melanogaster
Database: Gene Ontology annotations
Description: Catalysis of the reaction: 2 Fe(II)-[cytochrome b5] + 2 H+ + O2 + octadecanoyl-CoA = (9Z)-octadecenoyl-CoA + 2 Fe(III)-[cytochrome b5] + 2 H2O.
Identifier: GO:0004768
Parent terms: is a acyl-CoA desaturase activity
Aspect: molecular function
Evidence codes: IBA biological aspect of ancestor; IEA electronic annotation; ISS sequence or structural similarity

Genes annotated directly (3):
- Desat1 (Desaturase 1): enables, IEA; IBA
- Desat2 (Desaturase 2): enables, IEA; ISS; IBA
- Fad2 (Fad2): enables, IEA; ISS; IBA

Genes annotated directly: enables, ISS; IBA (4):
CG15531, CG8630, CG9743, CG9747
